Organism: Caenorhabditis elegans
Source: Gene Ontology annotations
Aspect: biological process
Evidence codes: IBA biological aspect of ancestor; IEA electronic annotation; IMP mutant phenotype

Genes annotated directly (1):
- cgh-1 (ATP-dependent RNA helicase cgh-1): involved in, IMP PMID:25061667; IBA; IEA

Genes annotated directly: involved in, IBA (4):
car-1, edc-3, lsm-4, patr-1

GO term: P-body assembly
The aggregation, arrangement and bonding together of proteins and RNA molecules to form a cytoplasmic mRNA processing body.
Identifier: GO:0033962
Synonyms: cytoplasmic mRNA processing body assembly; P body assembly
Parent terms: is a membraneless organelle assembly
